microRNA set: response to ether (GO:0045472)
Species: Rattus norvegicus
Database: miEAA, GO Annotations indirect mature

microRNAs (1):
rno-let-7d-5p
